# positive regulation of renal sodium excretion

Organism: Homo sapiens
Source: Gene Ontology annotations
Aspect: biological process
Evidence codes: TAS traceable author statement

Any process that increases the amount of sodium excreted in urine over a unit of time.

Genes annotated directly (2):
- NPR1 (natriuretic peptide receptor 1): involved in, TAS PMID:14960748
- NPPB (natriuretic peptide B): involved in, TAS PMID:14960748

Identifier: GO:0035815
Parent terms: is a regulation of renal sodium excretion; is a positive regulation of secretion; is a positive regulation of multicellular organismal process
Regulates: positively regulates renal sodium excretion
